aldehyde catabolic process
Bos taurus, Gene Ontology annotations

The chemical reactions and pathways resulting in the breakdown of aldehydes, any organic compound with the formula R-CH=O.

Identifier: GO:0046185
Synonyms: aldehyde breakdown; aldehyde catabolism; aldehyde degradation
Parent terms: is a aldehyde metabolic process; is a catabolic process
Child terms with annotated genes: glyoxylate catabolic process (2); pyridoxal 5'-phosphate catabolic process (1); formaldehyde catabolic process (3); methylglyoxal catabolic process (5); glyoxal catabolic process (1)
Aspect: biological process
Evidence codes: IBA biological aspect of ancestor; IEA electronic annotation; ISS sequence or structural similarity

Genes annotated directly (2):
- AKR1A1 (aldo-keto reductase family 1 member A1): involved in, IEA
- ALDH2 (aldehyde dehydrogenase 2 family member): involved in, ISS; IBA

Genes annotated directly: involved in, IBA (4):
- ALDH1A1 (aldehyde dehydrogenase 1 family member A1)
- ALDH1A2 (aldehyde dehydrogenase 1 family member A2)
- ALDH1A3 (aldehyde dehydrogenase 1 family member A3)
- ALDH1B1 (aldehyde dehydrogenase 1 family member B1)

Further genes annotated to more specific terms (11):
ADH4, ADH5, AGXT2, ESD, GATD1, HAGH, HAGHL, HOGA1, PARK7, PDXP, PNKD
